RIVR(WBbt:0005041)
Caenorhabditis elegans, WormEnrichr library Anatomic Associations WormBase 2018

Set type: genes associated with an anatomical structure

Genes (16):
- tab-1 (Homeobox domain-containing protein)
- ace-4 (Carboxylic ester hydrolase)
- unc-103 (Cyclic nucleotide-binding domain-containing protein;Potassium voltage-gated channel unc-103)
- npr-1 (Neuropeptide receptor npr-1)
- cho-1 (High-affinity choline transporter 1)
- unc-17 (Vesicular acetylcholine transporter unc-17)
- npr-4 (G-protein coupled receptors family 1 profile domain-containing protein)
- zig-5 (Zwei Ig domain protein zig-5)
- vem-1 (Protein vem-1)
- unc-42 (Homeobox protein unc-42)
- cam-1 (Tyrosine-protein kinase receptor cam-1)
- ace-3 (Carboxylic ester hydrolase)
- unc-47 (Vesicular GABA transporter)
- flp-22 (SPSAKWMRF-amide 3)
- unc-7 (Innexin;Innexin unc-7)
- lim-4 (LIM/homeobox protein lim-4)
